Organism: Canis lupus familiaris
Source: Gene Ontology annotations
Aspect: biological process
Evidence codes: IBA biological aspect of ancestor; IEA electronic annotation; ISS sequence or structural similarity

Genes annotated directly (2):
- CTLA4 (cytotoxic T-lymphocyte associated protein 4): involved in, IEA; IBA
- CD3E (CD3 epsilon subunit of T-cell receptor complex): involved in, ISS

Genes annotated directly: involved in, IBA; IEA (22):
- MALT1 (MALT1 paracaspase)
- LOC482200 (butyrophilin-like protein 10)
- THEMIS (thymocyte selection associated)
- FYB1 (FYN binding protein 1)
- CD28 (CD28 molecule)
- A0A8I3RZG6
- PRAM1 (PML-RARA regulated adaptor molecule 1)
- BTN2A2
- ICOSLG (inducible T cell costimulator ligand)
- LOC482199 (butyrophilin-like protein 10)
- A0A8I3P6P0
- CD276 (CD276 molecule)
- DENND1B (DENN domain containing 1B)
- TXK (TXK tyrosine kinase)
- LOC100856021 (butyrophilin subfamily 1 member A1)
- BTN1A1 (butyrophilin subfamily 1 member A1)
- SKAP1 (src kinase associated phosphoprotein 1)
- VTCN1 (V-set domain containing T cell activation inhibitor 1)
- CD247 (CD247 molecule)
- PTPN22 (protein tyrosine phosphatase non-receptor type 22)
- BTNL9 (butyrophilin like 9)
- MOG (myelin oligodendrocyte glycoprotein)

Genes annotated directly: involved in, IEA (27):
A0A8I3NH79 A0A8I3P5W8 BCL10 BTNL2 CD3D CD3G CD4 EIF2B1 EIF2B2 EIF2B5 GATA3 KHDRBS1 LCK LCP2 LIME1 LOC119877539 NFKBIZ PRKD2 PTPRC RC3H1 RC3H2 RNF31 SLC39A6 SPPL3 THEMIS2
WNK1 ZAP70

Genes annotated directly: involved in, IBA (7):
BTK, CLEC2B, ERMAP, ITK, LAT, SIVA1, TEC

GO term: T cell receptor signaling pathway
The series of molecular signals initiated by the cross-linking of an antigen receptor on a T cell.
Identifier: GO:0050852
Synonyms: T lymphocyte receptor signaling pathway; T lymphocyte receptor signalling pathway; T-cell receptor signaling pathway; T-cell receptor signalling pathway; T-lymphocyte receptor signaling pathway; T-lymphocyte receptor signalling pathway
Parent terms: is a antigen receptor-mediated signaling pathway
